GO term: histone H3K4me1 reader activity
Species: Bos taurus
Database: Gene Ontology annotations
Description: A histone reader that recognizes a histone H3 monomethylated at lysine 4.
Identifier: GO:0140109
Parent terms: is a histone H3 reader activity
Aspect: molecular function
Evidence codes: IEA electronic annotation; ISS sequence or structural similarity

Genes annotated directly (2):
- WDR5 (WD repeat domain 5): enables, ISS
- ZMYND8 (zinc finger MYND-type containing 8): enables, IEA
